Organism: Xenopus laevis
Source: Gene Ontology annotations
Aspect: biological process
Evidence codes: IEA electronic annotation

Genes annotated directly (2):
- extl3.L (exostosin like glycosyltransferase 3 L homeolog): acts upstream of or within, IEA
- extl3.S (exostosin like glycosyltransferase 3 S homeolog): acts upstream of or within, IEA

GO term: negative regulation of inflammatory response to wounding
Any process that stops, prevents, or reduces the frequency, rate or extent of the inflammatory response to wounding.
Identifier: GO:0106015
Parent terms: is a negative regulation of inflammatory response; is a regulation of inflammatory response to wounding; is a negative regulation of response to wounding
Regulates: negatively regulates inflammatory response to wounding
